microRNA set: PHF19
Species: Homo sapiens
Database: miEAA, NPInter mature

microRNAs (11):
- hsa-miR-124-3p
- hsa-miR-16-1-3p
- hsa-miR-424-3p
- hsa-miR-15b-3p
- hsa-miR-15a-3p
- hsa-miR-506-3p
- hsa-miR-505-3p
- hsa-miR-6838-5p
- hsa-miR-497-3p
- hsa-miR-195-3p
- hsa-miR-3174
